encephalomyelitis
Caenorhabditis elegans, Alliance of Genome Resources disease annotations

A general term indicating inflammation of the BRAIN and SPINAL CORD, often used to indicate an infectious process, but also applicable to a variety of autoimmune and toxic-metabolic conditions. There is significant overlap regarding the usage of this term and ENCEPHALITIS in the literature.

Identifier: DOID:640
Synonyms: encephalitis &/or myelitis; inflammatory encephalomyelitis; myeloencephalitis
Parent terms: is a central nervous system disease; is a Inflammation
Child terms with annotated genes: chronic fatigue syndrome (12)
Evidence codes: IEA electronic annotation

Associated genes (47):
- ced-3 (Cell death protein 3 subunit p17): marker via orthology, IEA based on Casp3 (Rno), Casp8 (Rno)
- tol-1 (TIR domain-containing protein): marker via orthology, IEA based on Tlr4 (Rno)
- mua-6 (Intermediate filament protein ifa-2): marker via orthology, IEA based on Nefl (Rno)
- ncam-1 (NCAM (neural cell adhesion molecule) homolog): marker via orthology, IEA based on Ncam1 (Rno)
- wrt-4 (Warthog protein 4 N-product): marker via orthology, IEA based on Shh (Rno)
- T06A4.1 (Peptidase M14 domain-containing protein;Zinc carboxypeptidase A 1): marker via orthology, IEA based on Cpb2 (Rno)
- adm-4 (Disintegrin and metalloproteinase domain-containing protein 17 homolog): marker via orthology, IEA based on Adam17 (Rno)
- wrt-7 (Warthog protein 1): marker via orthology, IEA based on Shh (Rno)
- Y59C2A.1 (Peptidase M14 domain-containing protein): marker via orthology, IEA based on Cpb2 (Rno)
- unc-2 (Voltage-dependent calcium channel type A subunit alpha-1): marker via orthology, IEA based on Cacna1b (Rno)
- grd-1 (Ground-like domain-containing protein): marker via orthology, IEA based on Shh (Rno)
- Y69A2AR.32 (K Homology domain-containing protein;KH domain-containing protein;Protein kinase domain-containing protein): marker via orthology, IEA based on Qki (Rno)
- zmp-3 (Matrix metalloproteinase-C): marker via orthology, IEA based on Mmp9 (Rno)
- pvf-1 (Platelet-derived growth factor (PDGF) family profile domain-containing protein): implicated via orthology, IEA based on Pdgfb (Rno)
- rsp-3 (putative splicing factor, arginine/serine-rich 3): implicated via orthology, IEA based on SRSF9 (Hsa)
- ztf-16 (Zinc finger protein ztf-16): implicated via orthology, IEA based on Ikzf4 (Mmu)
- ver-3 (Tyrosine-protein kinase receptor ver-3): implicated via orthology, IEA based on FLT1 (Hsa)
- gld-1 (Female germline-specific tumor suppressor gld-1): marker via orthology, IEA based on Qki (Rno)
- ptl-1 (Microtubule-associated protein): implicated via orthology, IEA based on Mapt (Rno)
- Y57G11C.36 (K Homology domain-containing protein): marker via orthology, IEA based on Qki (Rno)
- pat-2 (Integrin alpha pat-2): implicated via orthology, IEA based on Itga4 (Rno)
- ver-4 (Tyrosine-protein kinase receptor ver-4): implicated via orthology, IEA based on FLT1 (Hsa)
- csp-3 (Non-catalytic caspase homolog csp-3): marker via orthology, IEA based on Casp8 (Rno)
- rho-1 (Ras-like GTP-binding protein rhoA): marker via orthology, IEA based on Rhoa (Rno)
- zmp-6 (Peptidase metallopeptidase domain-containing protein): marker via orthology, IEA based on Mmp7 (Rno)
- let-756 (Protein let-756): marker via orthology, IEA based on Fgf2 (Rno)
- cav-1 (Caveolin;Caveolin-1): marker via orthology, IEA based on Cav3 (Rno)
- K07H8.9 (K Homology domain-containing protein): marker via orthology, IEA based on Qki (Rno)
- sta-1 (Signal transducer and activator of transcription 1): marker via orthology, IEA based on Stat4 (Rno)
- grd-2 (Ground-like domain-containing protein): marker via orthology, IEA based on Shh (Rno)
- W01A8.6 (Peptidase M14 domain-containing protein): marker via orthology, IEA based on Cpb2 (Rno)
- ver-1 (Protein ver-1): implicated via orthology, IEA based on FLT1 (Hsa), Pdgfra (Rno)
- K03B8.6 (uncharacterized protein): marker via orthology, IEA based on Mmp9 (Rno)
- cri-2 (Putative metalloproteinase inhibitor tag-225): marker via orthology, IEA based on Timp3 (Rno)
- nmgp-1 (Neuronal Membrane GlycoProtein): implicated via orthology, IEA based on PLP1 (Hsa)
- gpx-5 (Glutathione peroxidase): marker via orthology, IEA based on Gpx3 (Rno)
- C48E7.6 (Chondroitin sulfate proteoglycan 4): marker via orthology, IEA based on Cspg4 (Rno)
- asd-2 (K Homology domain-containing protein;RNA-binding protein asd-2): marker via orthology, IEA based on Qki (Rno)
- gpx-3 (Glutathione peroxidase 3): marker via orthology, IEA based on Gpx3 (Rno)
- F59F5.3 (Protein kinase domain-containing protein): implicated via orthology, IEA based on Pdgfrb (Rno)
- hmgr-1 (3-hydroxy-3-methylglutaryl coenzyme A reductase): implicated via orthology, IEA based on Hmgcr (Rno)
- zmp-2 (Matrix metalloproteinase-B): marker via orthology, IEA based on Mmp9 (Rno)
- hog-1 (HintN domain-containing protein): marker via orthology, IEA based on Shh (Rno)
- grd-11 (GRounDhog (hedgehog-like family)): marker via orthology, IEA based on Shh (Rno)
- zmp-5 (Peptidase metallopeptidase domain-containing protein): implicated via orthology, IEA based on Mmp2 (Rno)
- dab-1 (PID domain-containing protein): marker via orthology, IEA based on Dab2 (Rno)
- gpx-4 (Glutathione peroxidase): marker via orthology, IEA based on Gpx3 (Rno)

Further genes annotated to more specific terms (12):
asp-1, asp-12, asp-15, asp-16, asp-17, asp-18, asp-3, asp-4, asp-5, asp-7, mod-5, trp-1
